microRNA set: potassium channel inhibitor activity
Species: Homo sapiens
Database: miEAA, miRPathDB GO Molecular function mature

microRNAs (1):
- hsa-miR-4463
